Organism: Homo sapiens
Source: Enrichr library ClinVar 2025
Set type: genes associated with a disease
Resource: https://www.ncbi.nlm.nih.gov/clinvar/

Genes (37):
ABCC8, AGPAT2, ALMS1, APPL1, BLK, BSCL2, CAVIN1, CEL, EIF2AK3, FOXP3, GATA6, GLIS3, GRID1, HADH, HNF1A, HNF1B, INS, INSR, KCNJ11, KLF11, LEP, LEPROT, LMNA, MAP4K2, MC4R,
NEUROD1, PAX4, PDHX, PLIN1, PPP1R3A, PTF1A, RFX6, SIM1, SLC19A2, SLC2A2, WFS1, ZFP57

Set: MONOGENIC DIABETES
